Organism: Homo sapiens
Source: DSigDB
Evidence: kinase inhibitor profiling, Kinome Scan panel

Targets (272):
- AAK1: Kd 3.1 nM
- ABL1: Kd 870.0 nM; Kd 950.0 nM; Kd 1000.0 nM; Kd 910.0 nM
- ACVR1 (activin A receptor type 1): Kd 75.0 nM
- ACVR1B: Kd 86.0 nM
- ALK (ALK receptor tyrosine kinase): Kd 71.0 nM
- ANKK1 (ankyrin repeat and kinase domain containing 1): Kd 32.0 nM
- AURKA: Kd 16.0 nM
- AURKB: Kd 16.0 nM
- AURKC: Kd 4.1 nM
- AXL (AXL receptor tyrosine kinase): Kd 35.0 nM
- BLK (BLK proto-oncogene, Src family tyrosine kinase): Kd 160.0 nM
- BMP2K: Kd 16.0 nM
- BMPR1A: Kd 950.0 nM
- BMPR1B: Kd 57.0 nM
- BMX: Kd 200.0 nM
- BRSK1: Kd 25.0 nM
- BRSK2: Kd 16.0 nM
- BTK (Bruton tyrosine kinase): Kd 66.0 nM
- CAMK1 (calcium/calmodulin dependent protein kinase I): Kd 130.0 nM
- CAMK1D: Kd 47.0 nM
- CAMK1G: Kd 470.0 nM
- CAMK2A: Kd 10.0 nM
- CAMK2B: Kd 59.0 nM
- CAMK2D (calcium/calmodulin dependent protein kinase II delta): Kd 8.8 nM
- CAMK2G: Kd 26.0 nM
- CAMKK1: Kd 23.0 nM
- CAMKK2: Kd 15.0 nM
- CASK: Kd 330.0 nM
- CDC42BPB: Kd 1000.0 nM
- CDK13: Kd 1000.0 nM
- CDK14: Kd 720.0 nM
- CDK16: Kd 27.0 nM
- CDK17: Kd 720.0 nM
- CDK2: Kd 20.0 nM
- CDK3: Kd 420.0 nM
- CDK4: Kd 35.0 nM; Kd 30.0 nM
- CDK5: Kd 410.0 nM
- CDK7 (cyclin dependent kinase 7): Kd 87.0 nM
- CDK9: Kd 530.0 nM
- CDKL1: Kd 490.0 nM
- CDKL2: Kd 43.0 nM
- CDKL3: Kd 430.0 nM
- CDKL5: Kd 10.0 nM
- CHEK1: Kd 2.8 nM
- CHEK2: Kd 210.0 nM
- CHUK (component of inhibitor of nuclear factor kappa B kinase complex): Kd 9.0 nM
- CILK1: Kd 39.0 nM
- CIT: Kd 85.0 nM
- CLK1: Kd 9.6 nM
- CLK2: Kd 44.0 nM
- CLK4: Kd 3.0 nM
- CSF1R: Kd 110.0 nM
- CSK: Kd 260.0 nM
- CSNK2A2: Kd 970.0 nM
- DAPK1: Kd 80.0 nM
- DAPK2: Kd 63.0 nM
- DAPK3: Kd 82.0 nM
- DDR1: Kd 510.0 nM
- DDR2: Kd 400.0 nM
- DMPK: Kd 240.0 nM
- DSTYK: Kd 5.3 nM
- DYRK1A: Kd 20.0 nM
- DYRK1B: Kd 29.0 nM
- DYRK2: Kd 22.0 nM
- EGFR: Kd 860.0 nM; Kd 560.0 nM; Kd 800.0 nM; Kd 7.8 nM
- EIF2AK2: Kd 120.0 nM
- EIF2AK4: Kd 4.1 nM
- EPHA1: Kd 380.0 nM
- EPHA2: Kd 790.0 nM
- EPHA3: Kd 160.0 nM
- EPHA7: Kd 260.0 nM
- EPHB6: Kd 98.0 nM
- ERN1: Kd 5.7 nM
- FER: Kd 28.0 nM
- FES: Kd 370.0 nM
- FGFR1: Kd 310.0 nM
- FGFR2: Kd 660.0 nM
- FGFR3: Kd 580.0 nM; Kd 730.0 nM
- FGR: Kd 52.0 nM
- FLT1: Kd 120.0 nM
- FLT3: Kd 5.4 nM; Kd 1.5 nM; Kd 7.0 nM; Kd 1.4 nM
- FLT4: Kd 17.0 nM
- FRK: Kd 740.0 nM
- FYN: Kd 84.0 nM
- GAK: Kd 7.3 nM
- GRK1: Kd 24.0 nM
- GRK4: Kd 12.0 nM
- GRK7: Kd 7.2 nM
- HCK: Kd 270.0 nM
- HIPK1: Kd 590.0 nM
- HIPK2 (homeodomain interacting protein kinase 2): Kd 370.0 nM
- HIPK3: Kd 250.0 nM
- HIPK4 (homeodomain interacting protein kinase 4): Kd 150.0 nM
- HUNK: Kd 570.0 nM
- IKBKB: Kd 12.0 nM
- IKBKE: Kd 11.0 nM
- IRAK1: Kd 6.1 nM
- IRAK3: Kd 16.0 nM
- IRAK4: Kd 1.7 nM
- ITK: Kd 290.0 nM
- JAK1 (Janus kinase 1): Kd 8.8 nM
- JAK2: Kd 3.7 nM
- JAK3 (Janus kinase 3): Kd 2.3 nM
- KDR: Kd 220.0 nM
- KIT: Kd 150.0 nM; Kd 45.0 nM; Kd 380.0 nM; Kd 40.0 nM
- LATS1: Kd 30.0 nM
- LATS2: Kd 1.0 nM
- LCK: Kd 430.0 nM
- LRRK2: Kd 3.6 nM; Kd 2.5 nM
- LTK: Kd 490.0 nM
- LYN (LYN proto-oncogene, Src family tyrosine kinase): Kd 190.0 nM
- MAP2K1: Kd 3.5 nM
- MAP2K2 (mitogen-activated protein kinase kinase 2): Kd 3.9 nM
- MAP2K3: Kd 5.0 nM
- MAP2K4: Kd 3.8 nM
- MAP2K5: Kd 7.0 nM
- MAP2K6 (mitogen-activated protein kinase kinase 6): Kd 44.0 nM
- MAP2K7 (mitogen-activated protein kinase kinase 7): Kd 80.0 nM
- MAP3K10 (mitogen-activated protein kinase kinase kinase 10): Kd 15.0 nM
- MAP3K11: Kd 18.0 nM
- MAP3K12: Kd 840.0 nM
- MAP3K13: Kd 340.0 nM
- MAP3K15 (mitogen-activated protein kinase kinase kinase 15): Kd 3.4 nM
- MAP3K19: Kd 0.52 nM
- MAP3K2: Kd 4.8 nM
- MAP3K3: Kd 6.0 nM
- MAP3K5: Kd 70.0 nM
- MAP3K6: Kd 170.0 nM
- MAP3K7: Kd 2.9 nM
- MAP3K9: Kd 3.5 nM
- MAP4K1: Kd 38.0 nM
- MAP4K2: Kd 4.7 nM
- MAP4K3: Kd 110.0 nM
- MAP4K4: Kd 23.0 nM
- MAP4K5: Kd 43.0 nM
- MAPK10: Kd 12.0 nM
- MAPK12: Kd 370.0 nM
- MAPK15: Kd 4.9 nM
- MAPK8: Kd 11.0 nM
- MAPK9: Kd 320.0 nM
- MAPKAPK2: Kd 230.0 nM
- MAPKAPK5: Kd 930.0 nM
- MARK1: Kd 83.0 nM
- MARK2: Kd 14.0 nM
- MARK3: Kd 49.0 nM
- MARK4: Kd 120.0 nM
- MAST1: Kd 19.0 nM
- MATK: Kd 970.0 nM
- MELK (maternal embryonic leucine zipper kinase): Kd 26.0 nM
- MERTK: Kd 32.0 nM
- MET: Kd 41.0 nM; Kd 480.0 nM; Kd 290.0 nM
- MINK1: Kd 3.6 nM
- MKNK1: Kd 56.0 nM
- MKNK2 (MAPK interacting serine/threonine kinase 2): Kd 1.4 nM
- MYLK: Kd 13.0 nM
- MYLK2: Kd 56.0 nM
- MYLK4: Kd 29.0 nM
- MYO3A (myosin IIIA): Kd 260.0 nM
- MYO3B: Kd 770.0 nM
- NLK: Kd 770.0 nM
- NTRK1: Kd 8.3 nM
- NTRK2 (neurotrophic receptor tyrosine kinase 2): Kd 14.0 nM
- NTRK3: Kd 14.0 nM
- NUAK1: Kd 3.7 nM
- NUAK2 (NUAK family kinase 2): Kd 1.0 nM
- PAK1: Kd 30.0 nM
- PAK2: Kd 43.0 nM
- PAK3: Kd 35.0 nM
- PAK4: Kd 24.0 nM
- PAK5: Kd 24.0 nM
- PAK6: Kd 9.9 nM
- PDGFRA: Kd 350.0 nM
- PDGFRB: Kd 29.0 nM
- PDPK1: Kd 3.4 nM
- PHKG1 (phosphorylase kinase catalytic subunit gamma 1): Kd 0.39 nM
- PHKG2 (phosphorylase kinase catalytic subunit gamma 2): Kd 1.7 nM
- PI4KB: Kd 290.0 nM
- PIK3C2G: Kd 230.0 nM
- PIK3CA: Kd 49.0 nM; Kd 650.0 nM
- PIK3CG: Kd 350.0 nM
- PIM1: Kd 200.0 nM
- PIM2: Kd 250.0 nM
- PIM3: Kd 18.0 nM
- PIP4K2B: Kd 18.0 nM
- PIP5K1A: Kd 36.0 nM
- PKN1: Kd 5.3 nM
- PKN2: Kd 1.8 nM
- PLK1: Kd 220.0 nM
- PLK2: Kd 330.0 nM
- PLK4: Kd 1.5 nM
- PRKAA1: Kd 25.0 nM
- PRKAA2: Kd 56.0 nM
- PRKACA: Kd 220.0 nM
- PRKACB: Kd 160.0 nM
- PRKCD: Kd 240.0 nM
- PRKCE (protein kinase C epsilon): Kd 160.0 nM
- PRKCH: Kd 140.0 nM
- PRKCQ: Kd 100.0 nM
- PRKD1: Kd 14.0 nM
- PRKD2: Kd 8.1 nM
- PRKD3: Kd 8.9 nM
- PRKG1: Kd 370.0 nM
- PRKG2: Kd 25.0 nM
- PRKX: Kd 42.0 nM
- PRP4K: Kd 550.0 nM
- PTK2B: Kd 41.0 nM
- RET: Kd 4.7 nM; Kd 6.7 nM; Kd 20.0 nM; Kd 14.0 nM
- RIOK1 (RIO kinase 1): Kd 9.0 nM
- RIOK3 (RIO kinase 3): Kd 7.7 nM
- RIPK2: Kd 640.0 nM
- RIPK4: Kd 13.0 nM
- ROCK1: Kd 56.0 nM
- ROCK2: Kd 71.0 nM
- ROS1: Kd 26.0 nM
- RPS6KA1: Kd 28.0 nM
- RPS6KA2: Kd 88.0 nM
- RPS6KA3: Kd 290.0 nM
- RPS6KA4: Kd 62.0 nM
- RPS6KA5: Kd 960.0 nM; Kd 42.0 nM
- RPS6KA6: Kd 110.0 nM
- RPS6KB1: Kd 69.0 nM
- SBK1: Kd 200.0 nM
- SBK3: Kd 120.0 nM
- SGK3: Kd 5.8 nM
- SIK1: Kd 82.0 nM
- SIK2: Kd 15.0 nM
- SIK3: Kd 120.0 nM
- SLK: Kd 35.0 nM
- SRC: Kd 640.0 nM
- SRMS (src-related kinase lacking C-terminal regulatory tyrosine and N-terminal myristylation sites): Kd 820.0 nM
- SRPK1 (SRSF protein kinase 1): Kd 10.0 nM
- SRPK2: Kd 51.0 nM
- SRPK3: Kd 13.0 nM
- STK10: Kd 5.7 nM
- STK11: Kd 57.0 nM
- STK16: Kd 19.0 nM
- STK17A: Kd 3.4 nM
- STK17B: Kd 5.0 nM
- STK24: Kd 760.0 nM
- STK25: Kd 97.0 nM
- STK26: Kd 230.0 nM
- STK3: Kd 2.4 nM
- STK33: Kd 26.0 nM
- STK35: Kd 810.0 nM
- STK38: Kd 220.0 nM
- STK38L: Kd 370.0 nM
- STK4: Kd 3.0 nM
- SYK: Kd 9.5 nM
- TAOK1: Kd 70.0 nM
- TAOK2: Kd 500.0 nM
- TAOK3: Kd 86.0 nM
- TBK1: Kd 18.0 nM
- TEK: Kd 630.0 nM
- TESK1: Kd 290.0 nM
- TGFBR1: Kd 120.0 nM
- TGFBR2: Kd 540.0 nM
- TIE1: Kd 680.0 nM
- TLK1: Kd 110.0 nM
- TLK2: Kd 64.0 nM
- TNIK: Kd 5.4 nM
- TNK1 (tyrosine kinase non receptor 1): Kd 9.3 nM
- TNK2: Kd 6.6 nM
- TSSK1B (testis specific serine kinase 1B): Kd 98.0 nM
- TTK (TTK protein kinase): Kd 6.5 nM
- TXK: Kd 660.0 nM
- TYK2: Kd 15.0 nM; Kd 910.0 nM
- TYRO3: Kd 650.0 nM
- ULK1: Kd 1000.0 nM
- ULK2: Kd 60.0 nM
- ULK3: Kd 4.9 nM
- YES1: Kd 160.0 nM
- ZAP70: Kd 16.0 nM

Compound: CEP-701
